# pseudohypoparathyroidism type 1A

Organism: Danio rerio
Source: Alliance of Genome Resources disease annotations
Evidence codes: IEA electronic annotation; TAS traceable author statement

A pseudohypoparathyroidism that characterized by shortening and widening of long bones located in the hand or located in the foot along with short stature, obesity, rounded face, and lack of responsiveness to parathyroid hormone that has material basis in a mutation resulting in loss of function of the Gs-alpha isoform of the GNAS gene on the maternal allele. This results in expression of the Gs-alpha protein only from the paternal allele.

Associated genes (3):
- gnas (GNAS complex locus): implicated, TAS PMID:39684386 | implicated via orthology, IEA based on GNAS (Hsa), Gnas (Mmu)
- pthlha (parathyroid hormone-like hormone a): implicated via orthology, IEA based on Pthlh (Mmu)
- pthlhb (parathyroid hormone-like hormone b): implicated via orthology, IEA based on Pthlh (Mmu)

Identifier: DOID:0080053
Synonyms: Albright's hereditary osteodystrophy; Albright hereditary osteodystrophy; Albright hereditary osteodystrophy with multiple hormone resistance; PHP1A; PHP IA; pseudohypoparathyroidism 1A
Parent terms: is a pseudohypoparathyroidism
